microRNA set: AACGAAC
Species: Arabidopsis thaliana
Database: miEAA, miRBase Seed family mature

microRNAs (1):
- ath-miR837-3p
